JUN phosphorylation (GO:0007258)
Rattus norvegicus, miEAA, GO Annotations indirect mature

microRNAs (1):
rno-miR-350
